17p13.3 microduplication syndrome ORPHA:217385
Homo sapiens, Enrichr library Orphanet Augmented 2021

Set type: genes associated with a disease
Resource: http://www.orphadata.org/

Genes (102):
ABI2, AHCYL1, AP2B1, ARHGAP35, ARL3, ARPP19, ATP2A2, ATP2C1, ATXN10, BPNT2, CAMSAP1, CAMSAP2, CAND1, CANX, CAP2, CAPRIN1, CBX1, CKAP5, CLCN3, CLTC, COPG2, CRMP1, DCTN5, DDX1, DNM1L,
DYNC1H1, DYNC1I2, DYNC1LI2, EFNB3, EIF4G2, ENAH, EPB41L1, FAM168B, FAM171B, FHOD3, G3BP2, GNB1, GPRASP2, GTF3C4, HACD3, HSP90AA1, HSP90AB1, IL17D, IPO5, IPO7, IPO9, KIF1B, KIFBP, LANCL1, LARP1,
LRP4, MAP4, MARK1, MATR3, MORF4L1, MORF4L2, MRFAP1, NCKAP1, NCS1, NDRG4, NGRN, NLGN2, NUCKS1, NUDT21, PAFAH1B1, PFKM, PFN2, PIP4K2B, PREPL, PSMD1, RABEP1, RBFOX2, RDX, RPRD1A, RTN4,
SEPTIN2, SEPTIN8, SLC30A9, SPIN1, SPIRE1, ST13, STRAP, STXBP1, TCAF1, TEAD1, TMEM237, TNPO2, TOMM20, TOMM70, TP53BP1, UBE2K, UBFD1, UBQLN1, USP22, VAPB, WASF1, YWHAE, YWHAG, YWHAQ, ZFYVE9,
ZMYM4, ZNF664
